# Process Of Degenerative Change (MPATH:14)

Organism: Mus musculus
Source: Enrichr library KOMP2 Mouse Phenotypes 2022
Set type: genes associated with a phenotype
Resource: https://www.mousephenotype.org/

Genes (42):
- Adipor2 (adiponectin receptor 2)
- Agpat3 (1-acylglycerol-3-phosphate O-acyltransferase 3)
- Alg13 (asparagine-linked glycosylation 13)
- Ap4e1 (adaptor-related protein complex AP-4, epsilon 1)
- Arpc1b (actin related protein 2/3 complex, subunit 1B)
- Asxl1 (ASXL transcriptional regulator 1)
- Barx2 (BarH-like homeobox 2)
- Cadm1 (cell adhesion molecule 1)
- Cdkn2a (cyclin dependent kinase inhibitor 2A)
- Cep41 (centrosomal protein 41)
- Cldn16 (claudin 16)
- Cpap (centrosome assembly and centriole elongation protein)
- Ehd1 (EH-domain containing 1)
- Esco1 (establishment of sister chromatid cohesion N-acetyltransferase 1)
- Fancd2 (Fanconi anemia, complementation group D2)
- Fbxo7 (F-box protein 7)
- Golga3 (golgin A3)
- Gys2 (glycogen synthase 2)
- Ide (insulin degrading enzyme)
- Ido2 (indoleamine 2,3-dioxygenase 2)
- Klhl3 (kelch-like 3)
- Kmt5b (lysine methyltransferase 5B)
- Miga2 (mitoguardin 2)
- Mks1 (MKS transition zone complex subunit 1)
- Ncaph (non-SMC condensin I complex, subunit H)
- Nr1d1 (nuclear receptor subfamily 1, group D, member 1)
- Nsun2 (NOL1/NOP2/Sun domain family member 2)
- Pex3 (peroxisomal biogenesis factor 3)
- Polg2 (polymerase (DNA directed), gamma 2, accessory subunit)
- Prkaa2 (protein kinase, AMP-activated, alpha 2 catalytic subunit)
- Rtn4 (reticulon 4)
- Sec23a (SEC23 homolog A, COPII coat complex component)
- Selenon (selenoprotein N)
- Slc1a4 (solute carrier family 1 (glutamate/neutral amino acid transporter), member 4)
- Slc24a4 (solute carrier family 24 (sodium/potassium/calcium exchanger), member 4)
- Smc3 (structural maintenance of chromosomes 3)
- Smyd4 (SET and MYND domain containing 4)
- Socs7 (suppressor of cytokine signaling 7)
- Sqstm1 (sequestosome 1)
- Vangl1 (VANGL planar cell polarity 1)
- Wdr47 (WD repeat domain 47)
- Zc3hc1 (zinc finger, C3HC type 1)
